# CHEMBL270177

Organism: Homo sapiens
Source: DSigDB
Evidence: Therapeutic Target Database

Inhibitor (4):
HTR1D HTR7 HTR2C HTR5A
